Tumor Endothelial cell:Colon
Homo sapiens, Enrichr library CellMarker Augmented 2021

Set type: marker genes of a cell type
Resource: http://biocc.hrbmu.edu.cn/CellMarker/

Genes (97):
- ADGRF4 (adhesion G protein-coupled receptor F4)
- ALOXE3 (arachidonate epidermal lipoxygenase 3)
- BNC1 (basonuclin zinc finger protein 1)
- BPIFC (BPI fold containing family C)
- CALML3 (calmodulin like 3)
- CALML5 (calmodulin like 5)
- CARD18 (caspase recruitment domain family member 18)
- CDSN (corneodesmosin)
- CLCA2 (chloride channel accessory 2)
- CPA4 (carboxypeptidase A4)
- CRCT1 (cysteine rich C-terminal 1)
- CRNN (cornulin)
- CST6 (cystatin E/M)
- DEFB103A (defensin beta 103A)
- DEFB103B (defensin beta 103B)
- DSG1 (desmoglein 1)
- FAM25A (family with sequence similarity 25 member A)
- FAM25BP (family with sequence similarity 25 member B, pseudogene)
- FAM25C (family with sequence similarity 25 member C)
- FAM25G (family with sequence similarity 25 member G)
- FLG (filaggrin)
- FOXN1 (forkhead box N1)
- IL20RB (interleukin 20 receptor subunit beta)
- IL36B (interleukin 36 beta)
- IL36G (interleukin 36 gamma)
- IL36RN (interleukin 36 receptor antagonist)
- IL38 (interleukin 38)
- IVL (involucrin)
- KLK5 (kallikrein related peptidase 5)
- KLK8 (kallikrein related peptidase 8)
- KLK9 (kallikrein related peptidase 9)
- KPLCE (KPRP N-terminal and LCE C-terminal like protein)
- KPRP (keratinocyte proline rich protein)
- KRT10 (keratin 10)
- KRT14 (keratin 14)
- KRT16 (keratin 16)
- KRT16P6 (keratin 16 pseudogene 6)
- KRT17 (keratin 17)
- KRT34 (keratin 34)
- KRT6A (keratin 6A)
- KRT6B (keratin 6B)
- KRT6C (keratin 6C)
- KRT75 (keratin 75)
- KRT77 (keratin 77)
- KRT78 (keratin 78)
- KRTDAP (keratinocyte differentiation associated protein)
- LCE1A (late cornified envelope 1A)
- LCE1B (late cornified envelope 1B)
- LCE1C (late cornified envelope 1C)
- LCE1D (late cornified envelope 1D)
- LCE1E (late cornified envelope 1E)
- LCE1F (late cornified envelope 1F)
- LCE2A (late cornified envelope 2A)
- LCE2B (late cornified envelope 2B)
- LCE2C (late cornified envelope 2C)
- LCE2D (late cornified envelope 2D)
- LCE3D (late cornified envelope 3D)
- LCE3E (late cornified envelope 3E)
- LCE5A (late cornified envelope 5A)
- LCE6A (late cornified envelope 6A)
- LGALS7 (galectin 7)
- LGALS7B (galectin 7B)
- LIPK (lipase family member K)
- LY6D (lymphocyte antigen 6 family member D)
- NEU2 (neuraminidase 2)
- NLRP10 (NLR family pyrin domain containing 10)
- PGLYRP3 (peptidoglycan recognition protein 3)
- PKP1 (plakophilin 1)
- PLA2G4E (phospholipase A2 group IVE)
- PNLIPRP3 (pancreatic lipase related protein 3)
- PSORS1C2 (psoriasis susceptibility 1 candidate 2)
- RAET1L (retinoic acid early transcript 1L)
- RNASE7 (ribonuclease A family member 7)
- RPTN (repetin)
- S100A2 (S100 calcium binding protein A2)
- S100A7 (S100 calcium binding protein A7)
- SACK1C (scaffolding CK1 anchoring protein C)
- SBSN (suprabasin)
- SDR9C7 (short chain dehydrogenase/reductase family 9C member 7)
- SERPINB12 (serpin family B member 12)
- SERPINB13 (serpin family B member 13)
- SERPINB3 (serpin family B member 3)
- SERPINB4 (serpin family B member 4)
- SERPINB7 (serpin family B member 7)
- SLC10A6 (solute carrier family 10 member 6)
- SLC39A2 (solute carrier family 39 member 2)
- SLURP1 (secreted LY6/PLAUR domain containing 1)
- SPRR1A (small proline rich protein 1A)
- SPRR1B (small proline rich protein 1B)
- SPRR2A (small proline rich protein 2A)
- SPRR2B (small proline rich protein 2B)
- SPRR2D (small proline rich protein 2D)
- SPRR2E (small proline rich protein 2E)
- SPRR2G (small proline rich protein 2G)
- SPRR4 (small proline rich protein 4)
- TMPRSS11F (transmembrane serine protease 11F)
- WFDC5 (WAP four-disulfide core domain 5)
